# phosphatidylserine floppase activity

Organism: Candida tropicalis MYA-3404
Source: Gene Ontology annotations
Aspect: molecular function
Evidence codes: IEA electronic annotation

Catalysis of the movement of phosphatidylserine from the cytosolic to the exoplasmic leaflet of a membrane, using energy from the hydrolysis of ATP.

Genes annotated directly (2):
- CTRG_02336 (multidrug resistance protein CDR1): enables, IEA
- CTRG_02606 (pleiotropic drug resistance family ABC transporter): enables, IEA

Identifier: GO:0090556
Synonyms: phosphatidylserine floppase activity (cytosolic to exoplasmic leaflet)
Parent terms: is a floppase activity
